Organism: Homo sapiens
Source: Harmonizome dataset Pathway Commons Protein-Protein Interactions
Set type: interacting protein
Association: protein-protein associations from low-throughput or high-throughput protein-protein interaction data
Measurement: association by data aggregation

Genes (904):
HK2 MAPK3 RPL15 SDHB NEDD8 SCRIB DDX42 AKR7A2 RFC4 HNRNPU STAU1 NPM1 AP2S1 AIRE DNAJA2 SLC25A5 NUP214 ARHGEF2 VAPA GNB2 GAPDH TECR TBL2 PSMD12 HSPA5
UNC45A MTHFD1 IPO7 HBZ NAT8B RAC2 ESR1 YBX1 RPL35 IPO9 PIN1 AKAP8 PSMC2 LARS1 SPTLC1 RNH1 HNRNPUL1 SNRNP70 ACTN4 PSMA4 ACTN1 SART3 SRP9 SRSF1 CCT8
KPNA2 CHCHD3 PABPC4 RBM4 EPB41L5 UBTF SLC25A1 RFC5 PI4KA RPS14 HMGB1 SRSF5 NUP153 AIFM1 APRT ILF2 H2AZ1 ARL1 DDX6 GANAB MRPL19 POF1B EFTUD2 NOLC1 TOP2B
POLR2A VTA1 CCT6A RAD21 MYL4 PPP6C IGHG1 TCP1 SND1 PRDX3 YWHAE AARS1 EPN1 DAZAP1 KRT1 SCYL2 RPS5 DHX15 GLYR1 DPM1 AK2 PHF5A RPL26 ERLIN1 LMNB1
EWSR1 PSME4 LSM3 UBE2M RBMX UBL5 BOLA2 EIF3A H2AC6 RPS27 SMC4 PPIH SQSTM1 ATP5F1B EXOSC10 GSTK1 LGALS1 SUCLG1 SRSF3 PCNA RPS2 PSMA2 TMPO SPTBN1 ATXN2L
RPSA NUP205 CUL2 PSMA7 EPS15 RNGTT RPL21 PRMT1 FERMT3 ATP5PO CTSH U2SURP RPS4X MSH6 SUMO4 TNPO1 ZNF451 SMARCAD1 NUP210 DHX16 H1-10 EIF6 RPL6 GTF3C2 SRPK2
GSK3B AP2B1 GCN1 ILF3 TAGLN2 RAB5C RAB10 TCF4 BLM RPL38 UBAP2L RACK1 SMC3 CAPN1 HBE1 SUMO1 CNBP XPO5 DNAH2 SEC61A1 ENO1 S100A8 ACP1 HNRNPC H2BC17
CAND1 CHD4 QKI EEF1G TAF1 MYL6B EIF3E HBG2 HACD3 HNRNPA3 GP1BB FBXW7 VDAC1 TOMM34 TCOF1 TTLL12 EPRS1 VCP NASP BUB3 DDX21 ADAMTSL4 RANBP1 H4C6 XPO1
FSCN1 CYCS SF3B3 HNRNPH3 FLNB MSH3 SNRPD3 H3-4 PMVK MACROD1 CPSF7 IDH3B FUBP3 CCT2 CAD PSMB3 ARF4 RPL30 TUBB6 VCL HNRNPM SSR4 RPS3 FUBP1 CHTF18
SKP1 HSD17B10 PSMC1 H3-3A PRKCB CUL5 LUZP2 ELOC VARS1 MEMO1 NDUFS1 EIF4E BLVRB LDHA PPT1 NOP58 INTS1 ARL2 PICALM NAT10 PFKP RPS3A MAPKAPK2 PSMA3 MRPS9
RPS19 RPL27A HSPA1L RPL24 MDH2 EBNA1BP2 CD2AP RAP2B UTP3 DDX18 CBL PSMC3 KPNA3 PSIP1 RING1 HBG1 PSMC4 TUBGCP2 EIF3K G3BP2 DDX39B RPL5 CNOT1 HADHA LACTB
RUVBL2 DNAJB6 EIF4G2 PPIL1 PSMA6 ELAVL1 C1QBP PHGDH PHB2 ARPC4 YWHAQ RB1 HSPH1 SNU13 AASS PCMT1 NQO1 MMS19 RUVBL1 KRT2 SNRNP200 ALDH18A1 MCM7 FN1 CDC5L
UTP18 IPO5 PDCD10 NDUFS2 EZH2 DFFB PRKCA PTGES2 EIF2S1 EP400 SFN HACL2 RPA2 YWHAG XPOT CDT1 PSMD9 MAPKAP1 HIP1R CSNK1A1 HNRNPAB NR4A1 TUBA4A NOP56 PSMD11
UBE2NL ATP2A2 XRCC5 XRN1 HIGD1A DIMT1 H1-2 MYL6 RPS27A PDCD6IP PTBP1 COASY SMARCA4 MACF1 S100A7 TRIP12 RPL23A IQGAP2 EIF3B DECR1 YTHDF2 RAB35 MTREX HSP90AB1 MSN
RPL13 PPIA ANXA1 RBM28 SLIT2 G3BP1 RBM39 IGF2R ARSB PKM TRIM28 EEF1D HASPIN OAT ATP9A HSPA8 SMARCC1 MYBBP1A BYSL ACSM3 RCC1 RPS20 SRP14 TRMT1L ISG15
DDX54 SRSF7 PELP1 CFL1 EEF2 RAC1 POLR2B DDX3Y TERF2 PPP1CC SSRP1 SMC2 HDAC2 GNB1 CLTA HIP1 SLC25A11 IPO4 RPS8 PPP2R1A SET MRPS34 E2F1 MYO1C COPG1
AHNAK MTDH GOLGA2 RBM3 RPL7 PPP1CB PLOD3 HNRNPK EEF1E1 FKBP4 HNRNPD VASP ALDH1B1 STON2 SRRM2 H2AX NTPCR CCT4 KRT6A SFPQ DBN1 H2BC13 PCBP1 RBBP4 PABPC1
PPID ANXA2 RRP12 ATP5MF MRPS23 FLNC NUCLEOLIN RPS23 RBBP7 CLTC TARDBP DDX20 ITGB1 CHD6 HSPD1 DRG1 LYPLA1 U2AF2 SCAP H2AC19 RPP30 YES1 IST1 NUP188 LMNA
DNM2 RPL18A THEM6 RPL12 TFRC GCDH PIAS1 GNB1L ESD HEATR1 GTF2I WDR18 MYH14 IRS4 HNRNPL EIF3L TFAM MTA2 MYH9 RAF1 FTSJ3 AP2M1 PLEC HMGB2 PARP1
KPNA4 CCN1 SQOR MYO5C MRTO4 ACOT8 ARF5 EIF3C EIF4G1 RDX KIDINS220 AKAP8L BCR FOXM1 DHX9 PTPN23 TRRAP PTPN14 ITGA5 MYO9A TRAP1 GALK1 SUMO3 PELO VCAM1
FBXW8 DDX5 RRP1B PGAM5 CORO1C MCM3 MOGS RPLP0 HNRNPA1 NCCRP1 KHSRP MACROH2A1 VDAC2 COPS5 KPNA1 BRI3BP CCT7 SNX3 JUN HSPA9 DNMT1 TBC1D15 FUS PSMA1 MARS1
AGO2 RANBP2 LONP1 RBM14 PRDX2 SDCBP TARS1 AGFG1 P4HA1 STMN1 ELP1 ESYT1 RPS9 KHDRBS1 PFN1 RPL31 YARS1 GRB2 PLK1 LGALS7B CHMP2A YBX3 CHMP4B ITSN2 SF3B1
RAN DIAPH1 ZNF121 SNRPD2 RPL3 UBC SLC25A13 ABCE1 RPL13A PUM1 PSMD3 ASNS SYNCRIP GNAI3 GNB4 PRMT5 WDR77 NUMA1 HP1BP3 RPL14 PCBP2 IQGAP3 LARP1 PRDX6 PLK3
PDHA1 SETMAR PSMB5 PSME3 SDHA KRT10 GOLGA7 H3C2 ACTL6A ACTC1 BMI1 RPN2 FASN EIF4A3 RPL10A EIF3D APOE SRSF2 PSMD4 COPG2 ATP5F1C SYK VPS13D MBNL1 EIF4ENIF1
CIRBP RALY SMC1A PTPN11 SMARCA5 CTNNB1 RFC2 CAPZB RPS18 RPA1 SHOC2 SEPTIN7 KPNB1 ITPR1 SF1 TCERG1 RPL28 H1-4 PRPF3 UPF1 MSH2 DDX3X RPL29 NDUFA8 GNL2
UCK2 SAR1B TIAL1 H1-5 FMR1 PSMD2 HADHB MYO9B CSNK2A1 YY1 DNAJC7 RSL1D1 ALKBH7 ATP1A1 CCT3 MIF HSPE1 EDC4 HNRNPR KRT16 RPL32 DHX30 NUDT21 ZNF281 RPS12
DDX52 RPN1 ZNF512B EIF4G3 DDX23 MAP4 PFDN2 STOM GNL3 RPS7 RPS11 EPPK1 RPL11 TIA1 RPS21 SEC61B KRT19 SEC24C PSMB6 AP2A1 DARS1 RPS15A ACTR3 PRKDC RPL8
ERCC3 SUPT16H SERPINB4 IRAK1 RPL22 TLN1 LDHB SNRPA1 SRRM1 TF UBR2 LYAR WDR36 SNRPF YWHAB GTPBP4 RPA3 RCC2 CLIC1 EPS15L1 CTSD FANCD2 PIK3R2 PSMA5 EIF3I
HNRNPH1 RFC3 EIF4A1 HDAC1 FARSB UBR4 PSMC6 NUP155 TUBB4B DNAJB11 BRCA1 DDX1 HSPB1 PSMB1 NACA PRPF6 RPL4 HNRNPDL NEK9 MCM2 MAPK1 SARS1 RPS25 NDUFA5 GMPS
VHL ATAD3A UBE3C PPA1 SMCHD1 IARS1 NUDC SRPK1 STAT5B TXN DDX17 MYH10 SLC2A1 TOP1 HNRNPA2B1 RANBP9 POLE KIF2C SLC25A12 RPS10 FLOT1 PCM1 FBL PSMB4 POLD1
KRT18 RPS16 ARPC3 GART DYNC1H1 AIMP2 ACTR2 IMMT YWHAZ RPL19 CCT5 TTC27 NAA15 INPPL1 PRRC2C PNP QARS MDN1 NUP133 LMNB2 RPL36AL DDX50 MYO1B ATP5F1A VIM
ACO2 RPS24 EEF1B2 CAPRIN1 GTF3C4 NOP2 TP53 TTC9C SPTAN1 PSMB2 MRPS22 ANKRD17 GTF3C3 RPS26 CACYBP CRKL LRPPRC PPP1CA NUP93 GEMIN5 RPL37A RPS13 MYO18A UBB RARS1
DKC1 PSMC5 EIF4H HUWE1 HSP90AA1 DDOST LRRC59 IGF2BP2 NONO MKI67 IDH3A ETFA EMD GSN POP1 PRKCG AFDN PRP4K ARID1A BCLAF1 MATR3 ACTB MYC SRSF9 RAP1B
XRCC6 FLNA DDX27 HBA2 RPL36A CCAR1 IPO13 IQGAP1 MYO6 SRSF6 PTGES3 HMGA1 NDUFA2 ASS1 LARP4 MCM6 ITGA4 VAMP8 GTF2B SRM DEK NDUFS3 ZYX PAICS HNRNPA0
ANKHD1 MIDEAS MAX LUC7L3 CSE1L HNRNPF UPF3B RPL17 CTCF RPL7A GLRX3 RPS28 CSNK2B ACAT1 SUMO2 IDH3G SEC31A JUP RPS6 PSMD13 TUBB RAVER1 PRPF8 NSUN2 CAPNS1
HNRNPA1L2 RPL36 ABCB7 PES1 SNRPB NAA38 KRT8 RPL10 PAFAH1B3 TUBG1 ATP5ME GSTP1 CDK1 CEPT1 DNAJA3 NAPA ETF1 MCM5 SNRPD1 THRAP3 CSNK2A2 PYCR1 HELLS GTF3C1 HSPA1B
SLIRP RPL18 CBX3 IGF2BP1

Gene set: TOP2A
topoisomerase (DNA) II alpha 170kDa. This gene encodes a DNA topoisomerase, an enzyme that controls and alters the topologic states of DNA during transcription. This nuclear enzyme is involved in processes such as chromosome condensation, chromatid separation, and the relief of torsional stress that occurs during DNA transcription and replication. It catalyzes the transient breaking and rejoining of two strands of duplex DNA which allows the strands to pass through one another, thus altering the topology of DNA. Two forms of this enzyme exist as likely products of a gene duplication event. The gene encoding this form, alpha, is localized to chromosome 17 and the beta gene is localized to chromosome 3. The gene encoding this enzyme functions as the target for several anticancer agents and a variety of mutations in this gene have been associated with the development of drug resistance. Reduced activity of this enzyme may also play a role in ataxia-telangiectasia. [provided by RefSeq, Jul 2010] (NCBI Entrez Gene Database, 7153)
Link: http://www.ncbi.nlm.nih.gov/gene/7153
